# decreased sensitivity to induced morbidity/mortality

Organism: Mus musculus (genes given as human orthologs)
Source: Harmonizome dataset MPO Gene-Phenotype Associations
Set type: phenotype
Association: gene-phenotype associations from phenotyping studies of knockout mice
Measurement: association by various assays depending on phenotype

increase in the amount of an external agent required to cause death or diseased state (Mammalian Phenotype Ontology, MP_0009764)

Genes (75):
A4GALT ACE ADORA2B AHR ANK1 ANXA1 APBA3 AQP4 BCL2A1 BID CAMK2D CASP4 CAT CCL13 CCM2L CD300A CDKN1A CHEK2 CLEC4D CLEC4E CLIC4 CREB3L3 CXCR2 CYP1A1 CYP2E1
DHX58 DNASE1 DRD1 DRD2 EEF2 F2R F3 FCER1G FCMR GAS6 GNAZ HABP2 IL1B IL33 INSR IP6K2 IRAK2 LTA MAP1LC3B MAP3K8 MAPK9 MDM2 MDM4 MMP7 MMP9
NOS1 NOS3 NPY1R OPRM1 PDCD1 PDE4B PELI1 PLD1 PLG PMAIP1 RASSF5 RB1 RETNLB RIPK3 S1PR3 SLCO1B3 SOSTDC1 SPHK1 TGM2 TLR4 TNF TNFRSF14 TNFRSF1A TP53 TRIM27

Link: http://www.informatics.jax.org/searches/Phat.cgi?id=MP:0009764
